Organism: Homo sapiens
Source: Harmonizome dataset GO Biological Process Annotations 2015
Set type: biological process

Genes (16):
- ARHGAP24 (Rho GTPase activating protein 24)
- COBL (cordon-bleu WH2 repeat protein)
- EPS8L1 (EPS8 signaling adaptor L1)
- EPS8L2 (EPS8 signaling adaptor L2)
- EVL (Enah/Vasp-like)
- HRAS (HRas proto-oncogene, GTPase)
- ICAM1 (intercellular adhesion molecule 1)
- KANK1 (KN motif and ankyrin repeat domains 1)
- NLGN1 (neuroligin 1)
- PFN1 (profilin 1)
- PFN2 (profilin 2)
- RHOG (ras homolog family member G)
- SH3YL1 (SH3 and SYLF domain containing 1)
- TACSTD2 (tumor associated calcium signal transducer 2)
- USP17L2 (ubiquitin specific peptidase 17 like family member 2)
- WDPCP (WD repeat containing planar cell polarity effector)

Gene set: regulation of ruffle assembly
Any process that modulates the frequency, rate or extent of ruffle assembly. (Gene Ontology, GO_1900027)
Link: http://amigo.geneontology.org/amigo/term/GO:1900027
